# ZNF805 (zinc finger protein 805)

Organism: Homo sapiens
Source: ChEA3 tissue library, adipose
Content: genes co-expressed with the factor in samples of this tissue

Co-expressed genes (300):
DNM1P47, ZNF586, ZNF460, BIRC6, ZNF484, RLIM, KPNA6, ZNF543, PLCG2, DNAH14, ERCC6L2, MFAP3, TASOR2, CTB-75G16.1, ZBED6, RBM15, RP5-1021I20.4, ZNF808, KLHL11, TMPPE, ZNF442, TANGO6, ZNF699, ZNF81, GPATCH2L,
OTULIN, PHB1P12, PCDHGB8P, ZNF124, MCPH1, RIMBP3C, KRT18P31, METTL15, LCORL, GUSBP9, RP11-453N18.1, LMTK2, TOR1AIP2, RP11-177B4.1, KIAA0825, ZNF417, NRSN1, DHX8, RPSAP16, MTAP, SMG1P1, AL109923.1, NBAS, ZNF573, PLLP,
PRKCE, ULK4, ZNF772, TAS2R31, WRN, ZNF587B, MRPS30, BACH1, ZNF8-ERVK3-1, APLF, SFXN5, TET1, URB1, KDM5A, ABL2, ZNF35, LONP2, RP11-176H8.1, INVS, HECTD1, TTC5, LRRC37A15P, PUS7L, GALK2, PRELID2,
AMOTL1, RIC1, TIMM23B, CSPG4P11, AGO2, SYDE2, WDFY3, ATAD2B, ZNF516, PRDM5, UTP20, BANP, RALGAPA1P1, SLC22A25, SPTY2D1, KRT18P57, SMG1P5, MOCS3, TTI2, RANBP17, RP11-98J23.2, RELL1, HMBOX1, PTPRG, PRR4,
EXOC8, MDN1, ZNF79, DIS3L2, TATDN2P2, POFUT3, RP11-384A12.1, SUMO2P8, DIP2B, SPG11, ZRANB1, CTD-2666L21.2, ZNF17, MTERF1, EML6, H2BC4, RP3-354N19.3, AC073052.1, SLC4A7, GOLGA3, NPM1P26, CSNK1A1, RTL1, MIB1, RP11-458D21.5,
PELO, WARS2, ABCA1, DMXL1, BTBD18, DYNC2H1, ARK2N, DNAJC16, DNMBP, AKAP13, RPL18P10, GUSBP2, HEATR1, PDE12, ZNF468, NOL10, ZSCAN5A, LIG3, AC096921.2, ZNF286A, RLF, BORCS5, CSNK1G1, PPEF2, CPLANE1,
IL1RAP, ARFGEF2, ALG10, NSUN3, USP38, RP11-170L3.4, RBM12B, NBEAL1, HNRNPA1P68, DNM1P51, TOGARAM1, ZNF649, OSBPL10, AC092881.1, EAF1, GNL3L, SLC25A51, TAS2R19, INSYN2A, DPRXP1, ZNF236, RIMBP3, ZNF773, SGMS2, PSMD10P1,
GAPVD1, NF2, EIF2AK3, AC096949.1, KATNIP, SLC2A13, ZNF544, HLA-DPB2, TMEM33, ELOA, PRIM2, FDPSP3, CEP350, USP32, RP11-288K12.1, SLC38A9, DLEU1, GLIS3, USP3, THADA, ZNF101P2, CCDC7, ZNF407, UBE3A, SMG1P3,
MGAT2, AMZ1, ZNF644, SMG1P4, B3GALNT2, PMM2, MDM2, LRRC8B, SMURF1, RPL13AP6, FAT1, FAM151B, TTC21B, MED6, UBE3D, SETX, CSPG4P10, HAPSTR1, GXYLT2, APELA, CTD-2331H12.8, RP11-631M21.7, G3BP1, MTOR, RPSAP21,
KRT8P39, KIF27, ZBED4, TAS2R64P, KLHL18, CTC-527H23.1, RP11-631M6.3, NSFP1, SLC35F5, RP13-39P12.2, CENPN, RBM12, ADAM17, EDRF1, REV3L, ZDBF2, CFL1P1, RP11-317B17.4, DUSP19, TAS2R30, ZNF141, NOP14, RP11-1415C14.4, MED13, AC010240.2,
RP11-16E23.4, DNAI4, RP11-9J18.1, SCG3, SDE2, AP004290.1, RPL3P6, INSL6, AC002543.2, RAD9B, RPSAP36, RRN3P2, BLTP3B, H2BC12, RP11-430C7.2, ATP10D, SRGAP2, PPP1R15B, UBE2CP1, H1-4, MAPKBP1, NUFIP2, TULP4, ZNF283, BNC2,
AL356053.1, AK3P5, SMG1P6, SBF2, RPL21P23, H2BP2, TAOK1, TCP11L1, ZBTB35, PARG, RP11-216N14.7, RP11-767L7.1, POLR3D, TAS2R50, FARP2, TNFRSF10A, TMEM14EP, ZNF614, SPECC1L, SNRPCP4, BEND3P3, PRR13P1, SUGT1, FOCAD, PALB2
